Gene signatures from one study
Organism: Homo sapiens
Source: MSigDB 2026.2.Hs, chemical and genetic perturbations

6 genes: ATP6V1A, CYB5B, RHOBTB3, SERINC3, SOBP, SRRM2
These are: Genes down-regulated in MCF-7 cells (breast cancer) by overexpression of CMYB off adenovirus vector. Source: Table 1S: average (cMyb/Cont) <= 0.5.
Set name: LIU_CMYB_TARGETS_DN

162 genes: ABCC3, FOSL2, WASHC3, ICAM3, CITED2, ABTB2, TOB1, TP53I11, ETFDH, FABP5, LNPEP, NOSIP, IMPA2, AGA, CTNNAL1, PEBP1, MARCHF5, CASP6, MT2A, ARL4C, ZP3, ISG20, YKT6, RAB11FIP1, ZNF318, MYO10, MARCHF3, SATB2, ZER1, INSIG1, ZNF395, MED4, DUSP9, ARRB2, NAB2, ASS1, DHRS2, PLCXD1, PHLPP1, BNIP3L, PPDPF, AK4, PIM2, EZH2, EFHD1, CA8, NUCB2, THAP9-AS1, GLRX, ECE1, ANKRA2, SAT1, GMNN, EMP3, ANP32E, GDPD3, ALDH7A1, PRLR, PDK2, STARD5, WDR46, NQO1, CRIM1, AKAP1, PCOLCE2, CXCR4, USP25, PRAF2, NUMA1, SLC10A3, RRM2, NAGPA, TGFBI, PRKAR2B, RETREG2, FHL2, VRK1, HSPA12A, DNAJB5, HECTD4, MAP1LC3B, H1-10, SH2D4A, PDCD4, HIGD2A, GREB1, KRT16, MT1F, OAT, SAC3D1, CDC50B, SPG7, RBM47, CRISPLD2, MT1X, TSPAN1, SLC31A2, JAG1, TGIF1, TNKS2, SLCO3A1, PPM1E, ACOT7, TIPARP, KLHDC2, LYPD1, RPS6KA2, CTNS, ESYT1, ASRGL1, HBA1, MMD, ST6GALNAC2, LITAF, ICA1, SRD5A1, OVOL2, SPG11, STK17A, DLG1, MARK2, IGFBP4, SOX9, IL17RB, WDR44, ADD3, NUDT1, IDS, RAB11B, RNGTT, SIK1, LHX6, GMCL1, MAPK3, RPL23AP1, GSTM3, PYGB, HYOU1, MT1H, NMRK1, SERPINA3, AGAP1, EPHX1, SERINC5, CALML5, PACS2, BSPRY, ISYNA1, NCOA1, CSGALNACT2, PXDN, TACC2, DNAJB9, PCTP, MPHOSPH9, SLC1A4, KCNS3, PTBP3, TRPV2, CDC42EP1, CA12, SAP30
These are: Genes up-regulated in MCF-7 cells (breast cancer) by overexpression of CMYB off adenovirus vector. Source: Table 1S: average (cMyb/Cont) >= 2.
Set name: LIU_CMYB_TARGETS_UP

45 genes: ADRB2, ARHGAP24, CCL20, CCNA1, CDC42SE2, CERS6, CHSY1, CLEC5A, CMAHP, COL4A2, CSF2, CSGALNACT1, DALRD3, DENND10P1, EAF2, EHD1, EREG-AS1, FAM107B, FAM117A, GATA3, GNG2, GPR18, IL12B, IL23A, IL6, KCNA3, KLF5, LINC01215, MAPKAPK2, NKG7, NPIPA1, NRIP3, OXTR, PALLD, PTPRJ, PXK, S1PR3, SLC38A1, TFPI2, TM4SF1, TPSAB1, TSC22D3, USP31, VCAN, YBX3
These are: Gene regulated in the opposite directions by v-MYB (DN) and c-MYB (UP) variants of CMYB overexpressed in primary monocyte cultures off adenoviral vectors. Source: Table 4S: Heat Map Order 28-82.
Set name: LIU_TARGETS_OF_VMYB_VS_CMYB_DN

16 genes: AGXT2, C20orf203, CASQ1, CD109, CNBD1, FGL2, IL18BP, LIPA, MIMS1, MYOM3, NAXE, PPP1R14D, RAB11FIP3, SBSPON, WLS, ZNF385D
These are: Genes regulated in the opposite directions by v-MYB (UP) and c-MYB (DN) variants of CMYB overexpressed in primary monocyte cultures off adenoviral vectors. Source: Table 4S: Heat Map Order 1-27.
Set name: LIU_TARGETS_OF_VMYB_VS_CMYB_UP

124 genes: STK17A, NMRK1, CXCR4, NGLY1, KLF11, SAC3D1, THAP9-AS1, MED4, SNX7, PDCD4, WDR46, GRB10, MT1H, MMD, PCOLCE2, ALCAM, ABCG2, BNIP3L, TPI1, SEC24A, TBC1D31, KCNS3, RPL23AP1, PLCXD1, PTBP3, STARD5, FABP5, RPS6KA2, ASRGL1, CRIM1, NMI, FZD7, PSIP1, AGA, PHLPP1, MPHOSPH9, GMCL1, ANP32E, ETFDH, EPB41L4B, GLRX, RNGTT, CDC50B, PHF8, CA8, WASHC3, CFAP20, RETREG2, JAG1, PPM1E, MARCHF3, SOBP, RHOQ, MGAT2, FOXD1, GNB5, H1-10, ANKRA2, FYN, BAG2, ARL4C, HSPA2, TMPO, ZNF318, SAP30, BCOR, OVOL2, HSPA12A, SLC1A4, NCOA1, TNKS2, NUDT1, ALDH7A1, CDC42EP1, EZH2, NUCB2, TACC2, IL17RB, TUBB6, ICAM3, MEMO1, LHX6, SBNO1, CTNNAL1, RUFY3, DNAJB5, GMNN, LYPD1, CSGALNACT2, PIM2, NXT2, IDS, NAGPA, IMPA2, ZBTB1, HECTD4, HIGD2A, ISG20, TRPV2, MAPKAPK2, NARF, VCPKMT, PDE4DIP, PLSCR1, KLHDC2, LNPEP, SRD5A1, MARCHF5, DPYSL2, USP25, ABCD3, PXDN, SATB2, PRKAR2B, EMP3, RBM47, AP2B1, CLIC4, ERLIN1, SLCO3A1, SLC31A2, ULK2, KLHL7, ARHGAP26
These are: Genes up-regulated in MCF-7 cells (breast cancer) by overexpression of v-MYB oncogenic varian of CMYB off adenovirus vector. Source: Table 1S: average (vMyb/Cont) >= 2.
Set name: LIU_VMYB_TARGETS_UP

Publication: Liu F et al., PMID 16205643
Datasets: GSE2815, GSE2816
Abstract: The v-Myb oncoprotein encoded by Avian Myeloblastosis Virus is highly oncogenic, induces leukemias in chickens and mice and transforms immature hematopoietic cells in vitro. The v-Myb protein is a mutated and truncated version of c-Myb, a DNA-binding transcription factor expressed in many cell types that is essential for normal hematopoiesis. Previous studies suggested that two types of differences, DNA binding domain mutations and the deletion of a C-terminal negative regulatory domain were important for increasing the transforming activity of v-Myb. Here, we combined structure-function studies of the v-Myb and c-Myb proteins with unbiased microarray-based transcription assays to compare the transcriptional specificities of the two proteins. In human cells, the v-Myb and c-Myb proteins displayed strikingly different activities and regulated overlapping, but largely distinct sets of target genes. Each type of mutation that distinguished v-Myb from c-Myb, including the N- and C-terminal deletions, DNA binding domain changes and mutations in the transcriptional activation domain, affected different sets of target genes and contributed to the different activities of c-Myb and v-Myb. The results suggest that v-Myb is not just a de-repressed version of c-Myb. Instead, it is a distinct transcriptional regulator with a unique set of activities.
